Organism: Homo sapiens
Source: Harmonizome dataset ENCODE Transcription Factor Targets (part 2 of 3)
Set type: transcription factor
Association: target gene-transcription factor associations by binding of transcription factor near transcription start site of gene
Measurement: transcription factor DNA-binding by ChIP-seq

Genes, continued:
HSP90AB1, HSP90B1, HSPA13, HSPA14, HSPA1L, HSPA2, HSPA4, HSPA5, HSPA6, HSPA8, HSPA9, HSPB1, HSPB6, HSPB9, HSPBAP1, HSPBP1, HSPD1, HSPE1, HSPE1-MOB4, HSPH1, HTRA2, HTT, HTT-AS, HULC, HUS1,
HYAL2, HYCC2, HYKK, IAH1, IARS1, IBA57, IBTK, ICE1, ICE2, ICMT, ID1, ID2, ID3, IDE, IDH3B, IDI1, IER2, IER3, IER5, IER5L, IFIT3, IFITM1, IFRD2, IFT122, IFT140,
IFT172, IFT20, IFT22, IFT38, IFT46, IFT52, IFT56, IFT70A, IFT70B, IFT74, IFT80, IFT81, IFTAP, IGBP1, IGF1R, IGF2BP1, IGF2BP3, IGFBP3, IGFBP4, IGFBP6, IGFLR1, IGHMBP2, IGSF9, IK, IKBKG,
IKZF5, IL11, IL4I1, IL6ST, ILF2, ILF3, ILK, IMMT, IMP3, IMP4, IMPACT, IMPDH2, INAFM1, INAVA, INCENP, INF2, ING1, ING3, ING4, ING5, INHBE, INIP, INKA2, INO80, INO80B,
INO80B-WBP1, INO80C, INO80D, INO80E, INPP5B, INPP5K, INSIG2, INTS1, INTS10, INTS12, INTS14, INTS15, INTS2, INTS3, INTS4, INTS4P1, INTS4P2, INTS5, INTS6L, INTS7, INTS8, INTS9, INVS, IPO11, IPO13,
IPO4, IPO7, IPO8, IPO9, IPPK, IQCC, IQCE, IQCH, IQCK, IQGAP3, IRAG1-AS1, IRAK1, IRAK4, IREB2, IRF2BP1, IRF2BP2, IRF2BPL, IRF3, IRF6, IRGQ, IRX5, ISCA1, ISCU, ISG20, ISG20L2,
ISL2, ISOC2, IST1, ISY1, ISY1-RAB43, ITCH, ITFG1, ITFG2, ITGA3, ITGAV, ITGB1, ITGB1BP1, ITGB3BP, ITPA, ITPKC, ITPR1, ITPRIPL2, ITSN1, IWS1, IZUMO1, IZUMO4, JADE1, JADE2, JAG1, JAGN1,
JARID2, JMJD4, JMJD6, JMJD8, JOSD2, JPT1, JPX, JRK, JTB, JUNB, JUND, JUP, KANSL2, KANSL3, KARS1, KAT2A, KAT5, KAT6A, KAT6B, KAT7, KAT8, KATNAL1, KATNB1, KAZALD1, KBTBD4,
KBTBD6, KBTBD7, KBTBD8, KCNAB2, KCNC3, KCNG3, KCNN3, KCTD10, KCTD11, KCTD15, KCTD17, KCTD18, KCTD2, KCTD20, KCTD21, KCTD5, KCTD9, KDELR1, KDELR2, KDM1A, KDM2B, KDM3A, KDM3B, KDM4C, KDM4D,
KDM5A, KDM5B, KDM5C, KDM6B, KDM8, KGD4, KHDC4, KHK, KHSRP, KIAA0232, KIAA0319L, KIAA0586, KIAA0753, KIAA0825, KIAA1143, KIAA1191, KIAA1328, KIAA1586, KIAA2013, KICS2, KIF11, KIF13B, KIF15, KIF18B, KIF20A,
KIF20B, KIF22, KIF23, KIF24, KIF3B, KIF3C, KIF5B, KIF5C, KIF9, KIFBP, KIFC2, KIFC3, KLC1, KLC2, KLC4, KLF16, KLHDC10, KLHDC2, KLHDC3, KLHDC4, KLHL11, KLHL12, KLHL17, KLHL18, KLHL20,
KLHL24, KLHL28, KLHL7, KLHL8, KLHL9, KLLN, KMT2A, KMT2C, KMT2D, KMT2E, KMT5A, KMT5C, KNL1, KNOP1, KNSTRN, KNTC1, KPNA1, KPNA2, KPNA3, KPNA6, KPNB1, KPTN, KRABD3, KRABD4, KRIT1,
KRR1, KRT10-AS1, KRT18, KRT7, KRT8, KRT80, KRTAP10-1, KRTAP10-12, KRTAP10-2, KRTAP10-6, KRTCAP2, KTI12, KYAT1, L3MBTL2, LACTB, LACTB2, LAG3, LAMA5, LAMP1, LAMTOR1, LAMTOR2, LAMTOR3, LAMTOR4, LAMTOR5, LANCL2,
LAPTM4A, LARGE2, LARP4, LARP7, LARS1, LARS2, LAS1L, LASP1, LATS1, LCLAT1, LCMT1, LCORL, LDAH, LDHA, LDHB, LEMD2, LEMD3, LENG1, LENG8, LENG9, LEO1, LETM1, LETMD1, LGALS8-AS1, LGMN,
LHPP, LIAS, LIG1, LIG3, LIG4, LIMD1, LIMS1, LIN37, LIN52, LIN54, LIN7B, LIN7C, LINC00111, LINC00115, LINC00200, LINC00235, LINC00240, LINC00265, LINC00273, LINC00324, LINC00339, LINC00473, LINC00474, LINC00482, LINC00526,
LINC00612, LINC00652, LINC00685, LINC00862, LINC01011, LINC01465, LINC01547, LINC01816, LINC02389, LINC02875, LINC02878, LINC03042, LINS1, LIPT1, LLGL1, LLPH, LMAN1, LMAN2, LMAN2L, LMBR1, LMBRD2, LMF2, LMNA, LMNB1, LMNB2,
LMTK2, LMTK3, LMX1B, LNP1, LNPEP, LOC100093631, LOC100128164, LOC100128398, LOC100129361, LOC100130417, LOC100130451, LOC100130691, LOC100130950, LOC100130987, LOC100131564, LOC100131655, LOC100131691, LOC100132062, LOC100132287, LOC100132352, LOC100132356, LOC100132741, LOC100133091, LOC100133315, LOC100133331,
LOC100134868, LOC100190986, LOC100240735, LOC100268168, LOC100270746, LOC100270804, LOC100272217, LOC100286922, LOC100287015, LOC100287042, LOC100287944, LOC100288069, LOC100288181, LOC100288778, LOC100288842, LOC100288846, LOC100289230, LOC100289361, LOC100289511, LOC100289561, LOC100294362, LOC100379224, LOC100499484, LOC100505549, LOC100505622,
LOC100505715, LOC100506023, LOC100506083, LOC100506469, LOC100506713, LOC100506844, LOC100506990, LOC100507217, LOC100507250, LOC100507373, LOC100507462, LOC100507501, LOC100507564, LOC100630918, LOC100630923, LOC143666, LOC145783, LOC148413, LOC150776, LOC151174, LOC153684, LOC220729, LOC256880, LOC283922, LOC284009,
LOC284080, LOC285074, LOC286059, LOC286190, LOC388242, LOC391322, LOC439994, LOC440028, LOC440600, LOC554206, LOC606724, LOC613037, LOC613038, LOC642236, LOC642361, LOC643387, LOC643770, LOC644656, LOC644961, LOC645166, LOC645513, LOC646862, LOC646903, LOC648691, LOC648987,
LOC652276, LOC653486, LOC727710, LOC728554, LOC728613, LOC728743, LOC728752, LOC729603, LOC729737, LOC81691, LOC93622, LOH12CR2, LONP1, LONP2, LPXN, LRCH4, LRGUK, LRIF1, LRP5, LRP6, LRPAP1, LRPPRC, LRR1, LRRC14, LRRC24,
LRRC27, LRRC28, LRRC37A3, LRRC40, LRRC41, LRRC45, LRRC46, LRRC47, LRRC49, LRRC58, LRRC59, LRRC61, LRRC8A, LRRFIP2, LRRIQ4, LRRK1, LRSAM1, LRTOMT, LRWD1, LSG1, LSM1, LSM10, LSM12, LSM14A, LSM14B,
LSM3, LSM4, LSM6, LSM7, LSR, LTA4H, LTAP1, LTN1, LTO1, LTV1, LUC7L, LUC7L2, LUC7L3, LUZP6, LY6K, LYPD5, LYPLA2, LYRM1, LYRM4, LYRM7, LYSMD1, LYSMD2, LZIC, LZTFL1, LZTR1,
LZTS2, M6PR, MACC1, MACROD1, MACROH2A1, MAD1L1, MAD2L1BP, MADD, MAEA, MAF1, MAFG, MAFG-AS1, MAGEA12, MAGEA2, MAGEA3, MAGEA6, MAGED1, MAGEF1, MAGOH, MAGOHB, MAIP1, MAK16, MALAT1, MALSU1, MAML1,
MAML3, MAMSTR, MAN1B1, MAN2C1, MANBAL, MANF, MAOA, MAP1LC3B, MAP2K1, MAP2K5, MAP2K6, MAP2K7, MAP3K1, MAP3K10, MAP3K11, MAP3K12, MAP3K13, MAP3K14, MAP3K4, MAP3K7, MAP4K1, MAP7D1, MAP9, MAPK1IP1L, MAPK7,
MAPK8IP3, MAPKAP1, MAPKAPK3, MAPKAPK5, MAPKAPK5-AS1, MARCHF5, MARCHF7, MARCHF8, MARF1, MARK3, MARS1, MARS2, MASTL, MAT2A, MATCAP1, MATCAP2, MATR3, MAU2, MAX, MAZ, MBD1, MBD3L2, MBD3L3, MBD3L4, MBD3L5,
MBD4, MBD5, MBD6, MBLAC1, MBLAC2, MBOAT7, MBTD1, MBTPS2, MC1R, MCAT, MCEE, MCF2L2, MCL1, MCM10, MCM3, MCM3AP, MCM4, MCM7, MCM8, MCMBP, MCOLN1, MCPH1, MCRIP1, MCRS1, MCTS1,
MCTS2, MDC1, MDH1, MDH1B, MDH2, MDM2, MDM4, MDN1, MDP1, MEA1, MED1, MED10, MED11, MED13, MED13L, MED15, MED16, MED17, MED18, MED19, MED20, MED22, MED23, MED24, MED25,
MED26, MED27, MED28, MED29, MED31, MED4, MED6, MED7, MED8, MED9, MEF2A, MEF2D, MEGF8, MEIG1, MEIOB, MEIOC, MEIS1, MELK, MEMO1, MEN1, MEPCE, MET, METAP1D, METAP2, METRN,
METTL1, METTL13, METTL14, METTL15, METTL16, METTL17, METTL18, METTL21A, METTL23, METTL25, METTL25B, METTL26, METTL2A, METTL2B, METTL3, METTL4, METTL5, METTL6, METTL8, METTL9, MEX3A, MFAP1, MFAP3, MFAP3L, MFN1,
MFN2, MFSD1, MFSD11, MGAT1, MGC16275, MGC72080, MGME1, MGRN1, MGST3, MIA2, MIB2, MICAL2, MICALL2, MICOS10, MICOS10-NBL1, MICOS13, MIEF1, MIEF2, MIEN1, MIF, MIF4GD, MIGA1, MIMS1, MINDY1, MINDY2,
MINDY3, MINDY4, MINK1, MINPP1, MIPEP, MIR1204, MIR1292, MIR130A, MIR1324, MIR141, MIR142, MIR143, MIR145, MIR1470, MIR150, MIR1538, MIR1539, MIR155HG, MIR17, MIR17HG, MIR181A2HG, MIR18A, MIR1908, MIR191, MIR1915,
MIR1915HG, MIR1973, MIR19A, MIR200C, MIR21, MIR210, MIR210HG, MIR22, MIR22HG, MIR23A, MIR23AHG, MIR24-2, MIR27A, MIR2861, MIR3064, MIR30A, MIR3124, MIR3143, MIR3147, MIR3153, MIR3175, MIR3178, MIR3180-1, MIR3180-2, MIR3180-3,
MIR3180-4, MIR3180-5, MIR3184, MIR3187, MIR3188, MIR3190, MIR3191, MIR3193, MIR31HG, MIR320A, MIR33B, MIR3610, MIR3648-1, MIR3649, MIR3651, MIR3652, MIR3654, MIR3655, MIR3656, MIR365A, MIR3661, MIR3675, MIR3687-1, MIR3689A, MIR3689B,
MIR3689C, MIR3689D1, MIR3689D2, MIR3689E, MIR3689F, MIR3912, MIR3913-1, MIR3913-2, MIR3917, MIR3928, MIR3936HG, MIR3960, MIR423, MIR425, MIR4258, MIR4323, MIR4426, MIR4434, MIR4453, MIR4453HG, MIR4461, MIR4470, MIR4471, MIR4472-2, MIR4479,
MIR4482, MIR4485, MIR4492, MIR4515, MIR4516, MIR4519, MIR4520-1, MIR4520-2, MIR4521, MIR4523, MIR4530, MIR4638, MIR4646, MIR4647, MIR4651, MIR4664, MIR4665, MIR4674, MIR4678, MIR4687, MIR4707, MIR4727, MIR4734, MIR4737, MIR4738,
MIR4740, MIR4749, MIR4754, MIR4757, MIR4779, MIR4781, MIR4784, MIR4795, MIR484, MIR5047, MIR554, MIR589, MIR611, MIR613, MIR615, MIR632, MIR636, MIR638, MIR650, MIR659, MIR663A, MIR663B, MIR718, MIR760, MIR762,
MIR92B, MIR933, MIR935, MIR937, MIRLET7I, MIS12, MIS18A, MIS18BP1, MISP, MITD1, MITF, MIX23, MKKS, MKLN1, MKNK2, MKRN1, MKRN2, MKRN3, MKS1, MKX, MLEC, MLF2, MLH1, MLLT10, MLLT11,
MLLT6, MLPH, MLST8, MLX, MMAB, MMACHC, MMGT1, MMUT, MNAT1, MNT, MOB1A, MOB3A, MOB4, MOBP, MOCS1, MOCS3, MOGS, MOK, MON1A, MON1B, MON2, MORC2, MORF4L1, MORF4L2, MORN1,
MORN2, MORN4, MOSMO, MOSPD1, MOSPD3, MPC2, MPDU1, MPG, MPHOSPH10, MPI, MPLKIP, MPND, MPRIP, MPV17, MRC2, MRFAP1, MRFAP1L1, MRGBP, MRM1, MRM2, MRM3, MRNIP, MROH8, MRPL1, MRPL10,
MRPL11, MRPL12, MRPL13, MRPL15, MRPL16, MRPL18, MRPL19, MRPL2, MRPL20, MRPL21, MRPL22, MRPL23, MRPL24, MRPL27, MRPL28, MRPL3, MRPL30, MRPL32, MRPL33, MRPL34, MRPL35, MRPL36, MRPL37, MRPL38, MRPL39,
MRPL4, MRPL40, MRPL42, MRPL43, MRPL44, MRPL45, MRPL45P2, MRPL46, MRPL47, MRPL48, MRPL49, MRPL50, MRPL51, MRPL52, MRPL53, MRPL54, MRPL55, MRPL58, MRPL9, MRPS10, MRPS11, MRPS12, MRPS14, MRPS15, MRPS16,
MRPS17, MRPS18A, MRPS18C, MRPS2, MRPS21, MRPS22, MRPS23, MRPS24, MRPS25, MRPS26, MRPS27, MRPS28, MRPS30, MRPS31, MRPS33, MRPS34, MRPS35, MRPS5, MRPS7, MRRF, MRS2, MRTO4, MSANTD2, MSANTD3, MSANTD4,
MSH2, MSL1, MSL2, MSL3, MST1, MST1P2, MSTO1, MSTO2P, MT2A, MTAP, MTBP, MTCH1, MTERF1, MTERF3, MTERF4, MTF1, MTF2, MTFP1, MTFR2, MTG1, MTG2, MTHFD2, MTHFD2L, MTHFR, MTHFSD,
MTIF2, MTIF3, MTM1, MTMR10, MTMR11, MTMR14, MTMR2, MTMR4, MTMR8, MTMR9, MTNAP1, MTO1, MTOR, MTPAP, MTPN, MTR, MTRES1, MTREX, MTRF1, MTRF1L, MTRFR, MTRNR2L1, MTRNR2L10, MTRNR2L2, MTRNR2L3,
MTRNR2L4, MTRNR2L6, MTRNR2L7, MTRNR2L8, MTRR, MTSS2, MTTP, MTX1, MTX2, MTX3, MUC1, MUL1, MUS81, MUTYH, MVB12A, MVD, MVK, MXD1, MXD3, MYADM, MYBBP1A, MYBL1, MYC, MYCBP, MYD88,
MYDGF, MYEOV, MYG1, MYH7B, MYL12A, MYL12B, MYL6, MYL6B, MYLK-AS1, MYNN, MYO19, MYO1E, MYO9A, MYO9B, MYOF, MYORG, MZF1, MZT2A, MZT2B, N4BP1, N4BP2L2, NAA15, NAA20, NAA25, NAA30,
NAA35, NAA38, NAA40, NAA50, NAB2, NABP1, NABP2, NACA, NACC1, NAF1, NAGK, NAGLU, NAGPA, NAIF1, NANP, NAP1L4, NAPA, NAPB, NAPEPLD, NARF, NARS1, NASP, NAT10, NAT9, NAXD,
NAXE, NBAS, NBN, NBPF1, NBPF10, NBPF11, NBPF15, NBPF22P, NBPF4, NBPF6, NBPF7P, NBPF9, NBR1, NBR2, NCAPD2, NCAPH2, NCBP1, NCBP2, NCBP3, NCDN, NCEH1, NCKAP1, NCLN, NCOA3, NCOA5,
NCOA7, NCOR1, NCSTN, NDC1, NDC80, NDE1, NDOR1, NDRG1, NDRG3, NDST2, NDUFA1, NDUFA10, NDUFA11, NDUFA12, NDUFA13, NDUFA2, NDUFA3, NDUFA5, NDUFA7, NDUFA9, NDUFAB1, NDUFAF1, NDUFAF2, NDUFAF3, NDUFAF5,
NDUFAF6, NDUFAF7, NDUFAF8, NDUFB1, NDUFB10, NDUFB2, NDUFB3, NDUFB5, NDUFB6, NDUFB7, NDUFB8, NDUFB9, NDUFC1, NDUFC2, NDUFC2-KCTD14, NDUFS1, NDUFS3, NDUFS4, NDUFS5, NDUFS6, NDUFS7, NDUFS8, NDUFV1, NEAT1, NECAP1,
NECAP2, NECTIN2, NECTIN3, NECTIN3-AS1, NEDD8, NEDD8-MDP1, NEIL1, NEK10, NEK11, NEK2, NEK4, NEK6, NEK8, NEK9, NELFA, NELFB, NEMF, NEMP1, NEU3, NEURL2, NEURL4, NFAT5, NFATC2IP, NFATC3, NFE2L1,
NFE2L2, NFKB2, NFKBIA, NFKBIB, NFKBID, NFKBIL1, NFS1, NFX1, NFXL1, NFYA, NFYC, NGDN, NGRN, NHLRC2, NHLRC3, NHP2, NIBAN2, NICN1, NIF3L1, NIP7, NIPA2, NIPBL, NKAP, NKAPD1, NKAPP1,
NKIRAS1, NKIRAS2, NLE1, NLK, NME1, NME1-NME2, NME3, NME4, NME6, NME7, NMI, NMNAT1, NMRAL2P, NMT1, NNMT, NOAZFP, NOB1, NOC2L, NOC3L, NOC4L, NOCT, NOL10, NOL11, NOL12, NOL6,
NOL7, NOL8, NOL9, NOLC1, NOM1, NOMO1, NOMO2, NOMO3, NONO, NOP10, NOP14, NOP16, NOP2, NOP53, NOP56, NOP58, NOP9, NOS3, NOSIP, NOTCH1, NOTCH2, NOTCH2NLA, NOXA1, NPAS4, NPHP1,
NPHP4, NPIPB3, NPL, NPLOC4, NPM1, NPRL2, NQO1, NR1D1, NR1H2, NR1H3, NR2C1, NR2C2, NR2C2AP, NR2F1, NR2F6, NR6A1, NRAS, NRDC, NRDE2, NRF1, NRGN, NRP1, NRSN2, NSA2, NSD3,
NSFL1C, NSL1, NSMCE2, NSMCE3, NSMCE4A, NSRP1, NSUN2, NSUN3, NSUN4, NSUN5, NSUN5P1, NSUN5P2, NSUN6, NT5C, NT5C3A, NTAN1, NTHL1, NTMT1, NUAK1, NUAK2, NUBP1, NUBP2, NUBPL, NUCB1, NUCKS1,
NUCLEOLIN, NUDCD1, NUDCD2, NUDCD3, NUDT1, NUDT12, NUDT13, NUDT19, NUDT2, NUDT21, NUDT3, NUDT5, NUDT6, NUDT8, NUDT9, NUF2, NUFIP1, NUFIP2, NUMA1, NUMBL, NUP107, NUP133, NUP153, NUP155, NUP188,
NUP205, NUP214, NUP35, NUP37, NUP42, NUP43, NUP54, NUP58, NUP62, NUP85, NUP88, NUP93, NUP98, NUS1, NUTF2, NUTM2A, NUTM2D, NVL, NXF1, NXNL2, NXT1, NXT2, OARD1, OAZ1, OAZ3,
OBI1, OCIAD1, ODAD1, ODAD3, ODAD4, ODR4, OGA, OGDH, OGFOD1, OGFOD2, OGFOD3, OGT, OLMALINC, OPA1, OPA3, OPHN1, OPN3, OR1A1, OR2A1, OR2A20P, OR2A42, OR2A9P, OR4F16, OR4F17, OR4F21,
OR4F29, OR4F3, OR4F4, OR4F5, ORAI1, ORC1, ORC2, ORC3, ORC4, ORC5, ORC6, ORMDL1, ORMDL2, ORMDL3, OS9, OSBP, OSBPL11, OSBPL2, OSCAR, OSCP1, OSER1, OSGEP, OSGEPL1, OSGIN2, OST4,
OTOAP1, OTUB1, OTUD4, OTUD5, OTUD6B, OTUD7B, OVCA2, OXA1L, OXLD1, OXNAD1, OXR1, OXSR1, P2RX6, P2RX6P, P3H4, P4HA1, P4HB, PA2G4, PAAF1, PABIR1, PABPC1, PABPC4, PABPN1, PACC1, PACRG,
PACRGL, PAF1, PAFAH1B1, PAFAH1B2, PAFAH1B3, PAFAH2, PAGR1, PAIP2, PAK1IP1, PAK2, PAK4, PALB2, PAN2, PANK1, PANK2, PANK3, PANK4, PAPOLA, PAPOLG, PAPPA, PAPSS1, PARD6A, PARG, PARK7, PARL,
PARN, PARP11, PARP2, PARP6, PARPBP, PARS2, PASK, PAXBP1, PAXIP1, PBK, PBLD, PBRM1, PC, PCBD2, PCBP1, PCBP1-AS1, PCBP2, PCED1A, PCF11, PCGF1, PCGF2, PCGF6, PCID2, PCIF1, PCK2,
PCLAF, PCLO, PCM1, PCNA-AS1, PCNP, PCNX3, PCNX4, PCOTH, PCSK4, PCSK7, PCSK9, PCTP, PCYOX1, PCYT1A, PDAP1, PDCD10, PDCD11, PDCD2, PDCD2L, PDCD5, PDCD6, PDCD6IP, PDCD7, PDCL, PDCL3,
PDE12, PDE4A, PDE6D, PDE7A, PDE8A, PDF, PDHA1, PDIA5, PDIA6, PDIK1L, PDK2, PDPR, PDSS1, PDSS2, PDXDC1, PDXDC2P-NPIPB14P, PEA15, PEAK1, PEAK3, PEF1, PELI1, PELP1, PEMT, PEPD, PER1,
PER2, PET100, PET117, PEX1, PEX10, PEX11B, PEX12, PEX13, PEX14, PEX16, PEX19, PEX2, PEX26, PEX3, PEX39, PEX6, PEX7, PFAS, PFDN1, PFDN4, PFDN5, PFKFB2, PFKM, PFN1, PFN1P2,
PFN2, PGAM1, PGAM5, PGAP2, PGAP3, PGBD2, PGBD4, PGD, PGGT1B, PGK1, PGLS, PGM2L1, PGP, PGS1, PHACTR4, PHAF1, PHAX, PHB1, PHB2, PHC3, PHF12, PHF13, PHF14, PHF21A, PHF23,
PHF5A, PHF6, PHF7, PHF8, PHIP, PHKA2, PHKB, PHKG2, PHLDA1, PHLDA2, PHLPP1, PHPT1, PHRF1, PI4KA, PI4KAP1, PI4KAP2, PI4KB, PIAS1, PIAS3, PIBF1, PICK1, PIERCE1, PIF1, PIGB, PIGC,
PIGF, PIGG, PIGL, PIGM, PIGO, PIGQ, PIGS, PIGT, PIGU, PIGV, PIGW, PIGY, PIH1D1, PIH1D2, PIK3C3, PIK3CA, PIK3R2, PIK3R3, PIK3R4, PIKFYVE, PILRB, PIMREG, PIN1, PIN4, PINX1,
PIP4K2B, PIP4P1, PIP5K1A, PIP5KL1, PJA2, PJVK, PKD1, PKD1P1, PKIA, PKIG, PKM, PKN2, PKNOX1, PKP3, PLA2G15, PLA2G4C, PLA2G6, PLAA, PLAGL2, PLAUR, PLCB4, PLCD3, PLD3, PLEKHA1, PLEKHA8,
PLEKHA8P1, PLEKHB1, PLEKHB2, PLEKHG2, PLEKHG4, PLEKHH3, PLEKHJ1, PLEKHM3, PLGRKT, PLK2, PLK3, PLOD2, PLOD3, PLPBP, PLPP6, PLPP7, PLS1, PLXNA3, PLXNB1, PMEPA1, PMF1, PMF1-BGLAP, PMM2, PMPCA, PMPCB,
PMS1, PMS2, PMS2P1, PMS2P2, PMS2P3, PMS2P4, PMS2P5, PMVK, PNISR, PNKD, PNKP, PNN, PNO1, PNPLA4, PNPLA6, PNPLA8, PNPO, PNPT1, POC1A, POC1B, POC1B-GALNT4, POC5, POFUT1, POGLUT1, POGLUT2,
POGZ, POLA1, POLA2, POLD1, POLD3, POLD4, POLDIP2, POLDIP3, POLE3, POLG, POLG2, POLH, POLK, POLL, POLM, POLQ, POLR1A, POLR1B, POLR1C, POLR1E, POLR1F, POLR1G, POLR1H, POLR2A, POLR2C,
POLR2E, POLR2F, POLR2H, POLR2I, POLR2J, POLR2J2, POLR2J3, POLR2J4, POLR2K, POLR2L, POLR2M, POLR3A, POLR3B, POLR3C, POLR3D, POLR3E, POLR3F, POLR3G, POLR3K, POLRMT, POM121, POM121C, POM121L10P, POM121L1P, POM121L4P,
POM121L8P, POM121L9P, POMGNT2, POMK, POMP, POMT1, POMT2, POMZP3, PON2, POP1, POP4, POP5, POP7, POR, POT1, POTEG, POTEH, POTEM, POU2F1, POU2F2, PPAN, PPAN-P2RY11, PPCDC, PPCS, PPFIA3,
PPHLN1, PPIA, PPIAL4D, PPIAL4E, PPIAL4F, PPIAL4G, PPIB, PPID, PPIEL, PPIG, PPIH, PPIL1, PPIL2, PPIL3, PPIL4, PPIP5K1, PPM1B, PPM1D, PPM1G, PPM1L, PPME1, PPOX, PPP1CB, PPP1CC, PPP1R12B,
PPP1R12C, PPP1R13L, PPP1R14A, PPP1R14B, PPP1R15A, PPP1R15B, PPP1R21, PPP1R27, PPP1R35, PPP1R37, PPP1R7, PPP1R8, PPP1R9B, PPP2CA, PPP2CB, PPP2R1A, PPP2R3B, PPP2R3C, PPP2R5B, PPP2R5E, PPP3CB, PPP3R1, PPP4C, PPP4R3A, PPP4R3B,
PPP5C, PPP6C, PPP6R1, PPP6R3, PPRC1, PPT1, PPTC7, PPWD1, PQBP1, PRADC1, PRAF2, PRAME, PRAMEF11, PRAMEF15, PRAMEF4, PRAMEF5, PRAMEF6, PRAMEF9, PRC1, PRCC, PRCP, PRDM10, PRDM10-DT, PRDM15, PRDM4,
PRDX1, PRDX2, PRDX3, PRDX5, PRDX6, PREB, PRECSIT, PRELID1, PREPL, PRH1-PRR4, PRICKLE3, PRICKLE4, PRIM1, PRKAA1, PRKAB1, PRKAB2, PRKAG1, PRKAR1A, PRKAR1B, PRKCE, PRKCI, PRKCSH, PRKD2, PRKDC, PRKN,
PRKRA, PRKRIP1, PRMT1, PRMT3, PRMT5, PRMT6, PRMT7, PRMT9, PRORP, PROSER1, PROSER3, PRP4K, PRPF18, PRPF19, PRPF3, PRPF31, PRPF38A, PRPF38B, PRPF4, PRPF40A, PRPF6, PRPF8, PRPSAP1, PRPSAP2, PRR11,
PRR12, PRR13, PRR14, PRR19, PRR7, PRRC2C, PRRG2, PRRT2, PRSS27, PRSS30P, PRTG, PRUNE1, PRXL2A, PSAP, PSCA, PSD, PSENEN, PSG2, PSG3, PSG4, PSG5, PSIP1, PSKH1, PSMA2, PSMA3,
PSMA3-AS1, PSMA4, PSMA5, PSMA6, PSMA7, PSMB1, PSMB10, PSMB2, PSMB3, PSMB4, PSMB5, PSMB6, PSMB7, PSMC1, PSMC2, PSMC3, PSMC3IP, PSMC4, PSMC5, PSMC6, PSMD1, PSMD10, PSMD11, PSMD12, PSMD13,
PSMD14, PSMD2, PSMD3, PSMD4, PSMD5, PSMD6, PSMD7, PSMD8, PSMD9, PSME3, PSME3IP1, PSMG3, PSMG4, PSPH, PSTK, PTAR1, PTBP1, PTCD1, PTCD2, PTCD3, PTDSS1, PTDSS2, PTEN, PTGES2, PTGES3,
PTGR3, PTK2B, PTK6, PTMA, PTOV1, PTP4A1, PTP4A2, PTPA, PTPMT1, PTPN1, PTPN11, PTPN12, PTPN23, PTPRH, PTRH1, PTRH2, PTRHD1, PUF60, PUM3, PURB, PURG, PUS1, PUS10, PUS3, PUS7L,
PVR, PVRIG, PVT1, PWP1, PWWP2A, PXT1, PYCR2, PYGB, PYGM, PYGO2, PYM1, PYROXD1, PYY2, QARS, QPCTL, QRICH1, QRSL1, QSOX1, QTRT1, QTRT2, R3HCC1, R3HCC1L, R3HDM1, RAB10, RAB11A,
RAB11B, RAB12, RAB13, RAB14, RAB18, RAB19, RAB1A, RAB1B, RAB24, RAB26, RAB27B, RAB28, RAB29, RAB2B, RAB30, RAB34, RAB35, RAB3C, RAB43, RAB4B, RAB4B-EGLN2, RAB5A, RAB5B, RAB5C, RAB5IF,
RAB6A, RAB7A, RAB8B, RABAC1, RABEPK, RABGEF1, RABGGTA, RABGGTB, RABL2A, RABL2B, RABL3, RABL6, RAC3, RACGAP1, RACK1, RAD1, RAD17, RAD18, RAD21, RAD21-AS1, RAD23A, RAD23B, RAD50, RAD51, RAD51AP1,
RAD51B, RAD51C, RAD52, RAD54L, RAD9A, RAD9B, RAE1, RAF1, RALA, RALBP1, RALGAPA1, RALGAPA2, RALGAPB, RALY, RAMAC, RAN, RANBP1, RANBP10, RANBP2, RANBP6, RANGAP1, RANGRF, RAP2A, RAP2B, RAP2C,
RAPGEF6, RARB, RARS1, RARS2, RASA4, RASA4CP, RASAL2, RASSF3, RAVER1, RB1CC1, RBAK, RBAK-RBAKDN, RBBP4, RBBP5, RBBP6, RBBP9, RBCK1, RBIS, RBKS, RBL1, RBL2, RBM12, RBM14, RBM14-RBM4, RBM15,
RBM15B, RBM17, RBM18, RBM19, RBM22, RBM25, RBM26, RBM26-AS1, RBM27, RBM28, RBM3, RBM33, RBM34, RBM38, RBM39, RBM4, RBM41, RBM42, RBM45, RBM48, RBM4B, RBM5, RBM6, RBM8A, RBMS2,
RBMX, RBSN, RC3H2, RCAN1, RCC1, RCC1L, RCCD1, RCE1, RCHY1, RCN3, RCOR1, RCOR3, RDH10, RDH11, RDH14, RDX, RECQL, RECQL4, RECQL5, REEP4, REEP6, REPIN1, RER1, REST, RETREG2,
RETREG3, RETSAT, REV3L, REX1BD, REXO1, REXO1L1P, REXO1L2P, REXO2, REXO4, RFC2, RFC3, RFC4, RFC5, RFFL, RFNG, RFWD3, RFX1, RFX3, RFX5, RFXANK, RGL1, RGL2, RGP1, RGPD6, RGS5,
RGS9BP, RHBDD1, RHBDD2, RHBDD3, RHBDF2, RHCG, RHEB, RHNO1, RHOA, RHOB, RHOF, RHOQ, RHOT1, RHOT2, RHOU, RIBC1, RIC8A, RIC8B, RICTOR, RIDA, RIF1, RILP, RIMBP3, RIMBP3B, RIMBP3C

Gene set: SIX5
SIX homeobox 5. The protein encoded by this gene is a homeodomain-containing transcription factor that appears to function in the regulation of organogenesis. This gene is located downstream of the dystrophia myotonica-protein kinase gene. Mutations in this gene are a cause of branchiootorenal syndrome type 2. [provided by RefSeq, Jul 2009] (NCBI Entrez Gene Database, 147912)
Link: http://www.ncbi.nlm.nih.gov/gene/147912
